GO term: IMP biosynthetic process
Species: Bos taurus
Database: Gene Ontology annotations
Description: The chemical reactions and pathways resulting in the formation of IMP, inosine monophosphate.
Identifier: GO:0006188
Synonyms: IMP anabolism; IMP biosynthesis; IMP formation; IMP synthesis
Parent terms: is a purine ribonucleotide biosynthetic process; is a purine ribonucleoside monophosphate biosynthetic process; is a IMP metabolic process
Child terms with annotated genes: 'de novo' IMP biosynthetic process (6); IMP salvage (5)
Aspect: biological process
Evidence codes: IEA electronic annotation

Genes annotated directly (1):
- AMPD2 (adenosine monophosphate deaminase 2): involved in, IEA

Further genes annotated to more specific terms (10):
ADSL, AMPD1, AMPD3, ATIC, E1BA06, GART, HPRT1, PAICS, PFAS, PPAT
